Organism: Rattus norvegicus
Source: Gene Ontology annotations
Aspect: biological process
Evidence codes: IEA electronic annotation

Genes annotated directly (3):
- Ina (internexin neuronal intermediate filament protein, alpha): involved in, IEA
- Nefh (neurofilament heavy chain): involved in, IEA
- Nefl (neurofilament light chain): involved in, IEA

GO term: postsynaptic intermediate filament cytoskeleton organization
A process that is carried out at the cellular level which results in the assembly, arrangement of constituent parts, or disassembly of cytoskeletal structures comprised of intermediate filament and their associated proteins in the postsynaptic cytoskeleton.
Identifier: GO:0099185
Parent terms: is a intermediate filament cytoskeleton organization; is a postsynaptic cytoskeleton organization
